# absent limb buds

Organism: Mus musculus (genes given as human orthologs)
Source: Harmonizome dataset MPO Gene-Phenotype Associations
Set type: phenotype
Association: gene-phenotype associations from phenotyping studies of knockout mice
Measurement: association by various assays depending on phenotype

missing the mesenchymal outgrowth on the lateral trunk of the embryo that develops into the limbs (Mammalian Phenotype Ontology, MP_0004573)

Genes (10):
- FGF10 (fibroblast growth factor 10)
- FN1 (fibronectin 1)
- MECOM (MDS1 and EVI1 complex locus)
- FGFR2 (fibroblast growth factor receptor 2)
- FGFR1 (fibroblast growth factor receptor 1)
- TBXT (T-box transcription factor T)
- HUS1 (HUS1 checkpoint clamp component)
- SIRT1 (sirtuin 1)
- ELP1 (elongator acetyltransferase complex subunit 1)
- ALDH1A2 (aldehyde dehydrogenase 1 family member A2)

Link: http://www.informatics.jax.org/searches/Phat.cgi?id=MP:0004573
